cellular response to fatty acid
Macaca mulatta, Gene Ontology annotations

Any process that results in a change in state or activity of a cell (in terms of movement, secretion, enzyme production, gene expression, etc.) as a result of a fatty acid stimulus.

Identifier: GO:0071398
Parent terms: is a response to fatty acid; is a cellular response to lipid; is a cellular response to oxygen-containing compound
Child terms with annotated genes: cellular response to jasmonic acid stimulus (2); cellular response to oleic acid (1); cellular response to arachidonate (2); cellular response to ionomycin (1)
Aspect: biological process
Evidence codes: IBA biological aspect of ancestor; IEA electronic annotation

Genes annotated directly (2):
- FFAR2 (free fatty acid receptor 2): involved in, IBA; IEA
- LOC708732 (free fatty acid receptor 3): involved in, IBA; IEA

Genes annotated directly: involved in, IEA (9):
KCNK4, LDLR, LPL, NR1H4, OR51E2, PDK3, PDK4, PID1, UCP1

Further genes annotated to more specific terms (5):
AKR1C1 DGAT2 KCNK10 LOC711440 ZC3H12A
